Organism: Homo sapiens
Source: Enrichr library WikiPathways 2024 Human
Set type: genes taking part in a curated pathway
Resource: https://www.wikipathways.org/

Genes (9):
- IKBKE (inhibitor of nuclear factor kappa B kinase subunit epsilon)
- TOMM70 (translocase of outer mitochondrial membrane 70)
- RIGI (RNA sensor RIG-I)
- TRAF6 (TNF receptor associated factor 6)
- TBK1 (TANK binding kinase 1)
- IRF3 (interferon regulatory factor 3)
- IFNB1 (interferon beta 1)
- TRAF3 (TNF receptor associated factor 3)
- MAVS (mitochondrial antiviral signaling protein)

Set: SARS CoV 2 B 1 1 7 Variant Antagonises Innate Immune Activation WP5116
